MSpapppa
Caenorhabditis elegans, Alliance of Genome Resources curated wild-type expression

embryonic cell

Identifier: WBbt:0005979
Parent terms: is a embryonic cell

Genes expressed here (2):
- egl-18 (Putative transcription factor egl-18): (Nematoda Life Stage, in situ reporter) PMID:11532911
- elt-6 (Transcription factor elt-6): (Nematoda Life Stage, in situ reporter) PMID:11532911
